Organism: Homo sapiens
Source: Harmonizome dataset DISEASES Text-mining Gene-Disease Association Evidence Scores
Set type: disease
Association: gene-disease associations from automated text-mining of biomedical literature
Measurement: association by text-mining

Genes (45):
MLANA BAP1 GNAQ CSPG4 S100A1 MAGEA4 PDPN MAGEC1 PRAME IFNA2 MAGEA1 TFF2 S100A6 TFF1 TFF3 PIGG ECHS1 MAGEA3 LYVE1 PCNA CD1C GNA11 MMP3 FSCN1 TNS1
CADM1 FGF2 HRAS PIDD1 S100B MIB1 CD68 IFNA1 ITGA4 SMUG1 NRAS PDGFRA KRAS CDKN2A MUC5B TERT OPRL1 ZNF135 CTSD HSP90AA1

Gene list: conjunctival cancer
